# Stevens-Johnson syndrome

Organism: Xenopus laevis
Source: Alliance of Genome Resources disease annotations
Evidence codes: IEA electronic annotation

A skin disease that is characterized by ulceration of less than 10 percent of the surface area of the body. The disease is often precipitated by the use of medications, such as antibiotics or antiepileptics, or onset of infection.

Associated genes (5):
- tnf.S (tumor necrosis factor S homeolog): marker via orthology, IEA based on TNF (Hsa)
- gstm1.S (glutathione S-transferase mu 1 S homeolog): implicated via orthology, IEA based on GSTM1 (Hsa)
- mhc1-uaa.L (major histocompatibility complex, class I, UA alpha chain L homeolog): implicated via orthology, IEA based on HLA-A (Hsa)
- clu.L (clusterin L homeolog): marker via orthology, IEA based on CLU (Hsa)
- tnf.L (tumor necrosis factor L homeolog): marker via orthology, IEA based on TNF (Hsa)

Identifier: DOID:0050426
Synonyms: drug-induced Stevens-Johnson syndrome; Lyell's Syndrome; Lyell's Syndromes; Lyell Syndrome; Mycoplasma Induced Stevens Johnson Syndrome; Nonstaphylococcal Scalded Skin Syndrome
Parent terms: is a erythema multiforme; is a syndrome; is a Drug Eruptions; is a stomatitis
